ellipticine
Homo sapiens, DSigDB

Evidence: PubChem bioassay activity

Targets (66):
- ABCB1 (ATP binding cassette subfamily B member 1)
- AHR (aryl hydrocarbon receptor)
- APAF1 (apoptotic peptidase activating factor 1)
- APOBEC3F (apolipoprotein B mRNA editing enzyme catalytic subunit 3F): Potency 10.0 uM
- APOBEC3G (apolipoprotein B mRNA editing enzyme catalytic subunit 3G): Potency 14.581 uM
- APP (amyloid beta precursor protein)
- ATAD5 (ATPase family AAA domain containing 5): Potency 16.3535 uM
- BAZ2B (bromodomain adjacent to zinc finger domain 2B): Potency 56.2341 uM
- BCL2L1 (BCL2 like 1)
- CACNA1H (calcium voltage-gated channel subunit alpha1 H): EC50_1 3.99 uM
- CBX1 (chromobox 1): Potency 50.1187 uM
- CFTR (CF transmembrane conductance regulator)
- CLK3 (CDC like kinase 3)
- CRHBP (corticotropin releasing hormone binding protein)
- CRHR2 (corticotropin releasing hormone receptor 2)
- CYP1A2 (cytochrome P450 family 1 subfamily A member 2)
- CYP2C19 (cytochrome P450 family 2 subfamily C member 19): Potency 3.1623 uM; Potency 6.3096 uM
- CYP2D6 (cytochrome P450 family 2 subfamily D member 6 (gene/pseudogene)): Potency 6.3096 uM; Potency 31.6228 uM
- CYP3A4 (cytochrome P450 family 3 subfamily A member 4): Potency 0.1585 uM; Potency 0.3981 uM
- DRD1 (dopamine receptor D1): Potency 10.0 uM
- EHMT2 (euchromatic histone lysine methyltransferase 2): Potency 21.1923 uM
- FEN1 (flap structure-specific endonuclease 1): Potency 10.6213 uM; Potency 11.9173 uM
- GAA (alpha glucosidase): Potency 35.4813 uM
- GAPDH (glyceraldehyde-3-phosphate dehydrogenase)
- GMNN (geminin DNA replication inhibitor): Potency 5.8048 uM; Potency 7.0795 uM; Potency 7.3078 uM
- GNAO1 (G protein subunit alpha o1)
- GPR35 (G protein-coupled receptor 35)
- HBB (hemoglobin subunit beta): Potency 12.5893 uM; Potency 31.6228 uM
- HIF1A (hypoxia inducible factor 1 subunit alpha): Potency 5.0119 uM
- IDH1 (isocitrate dehydrogenase (NADP(+)) 1): Potency 10.3225 uM
- IL1B (interleukin 1 beta)
- INS (insulin)
- JAK2 (Janus kinase 2)
- KCNH2 (potassium voltage-gated channel subfamily H member 2): Potency 19.9526 uM
- MAP1LC3A (microtubule associated protein 1 light chain 3 alpha)
- MAP3K3 (mitogen-activated protein kinase kinase kinase 3)
- MAP3K5 (mitogen-activated protein kinase kinase kinase 5)
- MAP4K2 (mitogen-activated protein kinase kinase kinase kinase 2)
- MAPT (microtubule associated protein tau): Potency 10.0 uM; Potency 11.2202 uM
- MCL1 (MCL1 apoptosis regulator, BCL2 family member)
- MDM2 (MDM2 proto-oncogene)
- MDM4 (MDM4 regulator of p53)
- MITF (melanocyte inducing transcription factor)
- NCF1 (neutrophil cytosolic factor 1)
- NCOA1 (nuclear receptor coactivator 1)
- NFE2L2 (NFE2 like bZIP transcription factor 2): Potency 7.3078 uM
- NLRP1 (NLR family pyrin domain containing 1)
- NLRP3 (NLR family pyrin domain containing 3)
- NR5A1 (nuclear receptor subfamily 5 group A member 1)
- PIM1 (Pim-1 proto-oncogene, serine/threonine kinase)
- PIM2 (Pim-2 proto-oncogene, serine/threonine kinase)
- POLB (DNA polymerase beta): Potency 3.9811 uM; Potency 15.8489 uM
- POLI (DNA polymerase iota): Potency 14.1254 uM
- PPARG (peroxisome proliferator activated receptor gamma)
- PPP1CA (protein phosphatase 1 catalytic subunit alpha)
- PRKACA (protein kinase cAMP-activated catalytic subunit alpha)
- PRKD1 (protein kinase D1)
- PTBP1 (polypyrimidine tract binding protein 1): Potency 31.6228 uM
- RAD54L (RAD54 like)
- RGS4 (regulator of G protein signaling 4)
- ROCK2 (Rho associated coiled-coil containing protein kinase 2)
- STAT6 (signal transducer and activator of transcription 6): Potency 15.8489 uM
- STK33 (serine/threonine kinase 33)
- TDP1 (tyrosyl-DNA phosphodiesterase 1): Potency 1.4581 uM; Potency 2.3109 uM
- THPO (thrombopoietin): Potency 10.0 uM
- TP53 (tumor protein p53): Potency 10.0 uM; Potency 12.5893 uM
